regulation of cardiolipin metabolic process
Macaca mulatta, Gene Ontology annotations

Any process that modulates the frequency, rate or extent of cardiolipin metabolic process.

Identifier: GO:1900208
Synonyms: regulation of cardiolipin metabolism
Parent terms: is a regulation of phospholipid metabolic process
Regulates: regulates cardiolipin metabolic process
Child terms with annotated genes: positive regulation of cardiolipin metabolic process (1)
Aspect: biological process
Evidence codes: IEA electronic annotation

Genes annotated directly (1):
- DNAJC19 (DnaJ heat shock protein family (Hsp40) member C19): involved in, IEA

Further genes annotated to more specific terms (1):
SPATA18
